Organism: Mus musculus
Source: NCI-Nature Pathway Interaction Database, Enrichment Map gene sets
Note: members projected from human orthologs

Genes (69):
Acta1 Agt Atf2 Atf3 Bag1 Bcl2l11 Cbfb Ccl12 Ccn1 Ccnd1 Cdk1 Cdkn1b Cdkn2a Col1a2 Cops5 Creb1 Crtc1 Csf2 Ctnnb1 Dmp1 Dmtf1 Dusp1 Edn1 Egr1 Elf1
Ep300 Esr1 Ets1 Fabp4 Fos Fosb Fosl1 Fosl2 Gata2 Gja1 H2-Q10 Hif1a Ifng Il10 Il2 Il4 Il5 Il6 Jun Junb Jund Maf Mafg Mmp1a Mmp9
Mt2 Myb Myc Nfatc1 Nfatc2 Nfatc3 Nppa Nr3c1 Nts Penk Plau Pten Sp1 Tcf7l2 Tgfb1 Th Timp1 Trip6 Trp53

Pathway: AP-1 transcription factor network
